Organism: Caenorhabditis elegans
Source: WormBase phenotype annotations

Genes whose perturbation gives this phenotype (6):
- daf-12 (Nuclear hormone receptor HR3;Nuclear hormone receptor family member daf-12): (RNAi) WBPaper00029151
- glp-4 (Valine--tRNA ligase): (allele) WB:WBVar00000460
- hlh-2 (Helix-loop-helix protein hlh-2): (allele) WBPaper00033102
- let-504 (NF-kappa-B-activating protein C-terminal domain-containing protein): (allele) WBPaper00040589
- lin-29 (C2H2-type domain-containing protein;Zinc finger transcription factor lin-29): (RNAi) WBPaper00029151
- lin-42 (PAS domain-containing protein;Period protein homolog lin-42): (RNAi) WBPaper00029151

Phenotype: non reflexed gonad arms
Gonadal arms do not bend or curve. In C. elegans gonad arms normally reflex to form a stereotypical U-shaped pattern.
Identifier: WBPhenotype:0000396
Parent terms: is a somatic gonad development variant
